Pathway: glycogen degradation pathway
Species: Homo sapiens
Database: Rat Genome Database Pathway Ontology annotations
Description: Those metabolic reactions involved in the breakdown of glycogen to glucose-6-phosphate. Glucose-6-phosphate can then be dephosphorylated to glucose or it can be utilized via glycolysis for energy production; an alternative pathway of G6P utilization is the oxidative phase of the pentose phosphate shunt. A small percentage of glucose-6-phosphate can be converted to hexosamines.
Identifier: PW:0000534
Parent terms: is a glycogen metabolic pathway; is a glucose biosynthesis pathway
Evidence codes: ISO sequence orthology; TAS traceable author statement

Genes annotated directly (24):
- CALM3 (calmodulin 3): TAS PMID:10487978
- PGM3 (phosphoglucomutase 3): TAS PMID:9549096
- G6PC1 (glucose-6-phosphatase catalytic subunit 1): ISO PMID:15138155
- PHKG1 (phosphorylase kinase catalytic subunit gamma 1): TAS PMID:10487978
- PYGB (glycogen phosphorylase B): TAS PMID:11340058; TAS PMID:1544539
- PPP1R3C (protein phosphatase 1 regulatory subunit 3C): ISO PMID:11716774
- PHKB (phosphorylase kinase regulatory subunit beta): TAS PMID:10487978
- CALM2 (calmodulin 2): TAS PMID:10487978
- AGL (amylo-alpha-1,6-glucosidase and 4-alpha-glucanotransferase): ISO PMID:11766064; ISO PMID:15180797; ISO PMID:6449198
- PPP1CC (protein phosphatase 1 catalytic subunit gamma): TAS PMID:14715909
- PPP1R3E (protein phosphatase 1 regulatory subunit 3E): ISO PMID:15752363
- CALM1 (calmodulin 1): TAS PMID:10487978
- PYGL (glycogen phosphorylase L): TAS PMID:11340058; TAS PMID:1544539; ISO PMID:15138155; 2 more
- PPP1R3D (protein phosphatase 1 regulatory subunit 3D): ISO PMID:11716774
- PHKG2 (phosphorylase kinase catalytic subunit gamma 2): TAS PMID:10487978
- PPP1R3B (protein phosphatase 1 regulatory subunit 3B): TAS PMID:14715909; ISO PMID:11716774; ISO PMID:7720853
- PPP1CB (protein phosphatase 1 catalytic subunit beta): TAS PMID:14715909; ISO PMID:7720853
- PHKA1 (phosphorylase kinase regulatory subunit alpha 1): TAS PMID:10487978
- PPP1R3A (protein phosphatase 1 regulatory subunit 3A): TAS PMID:14715909
- PGM1 (phosphoglucomutase 1): TAS PMID:9549096
- PPP1CA (protein phosphatase 1 catalytic subunit alpha): TAS PMID:14715909; ISO PMID:7720853
- PGM2 (phosphoglucomutase 2): TAS PMID:9549096
- PHKA2 (phosphorylase kinase regulatory subunit alpha 2): TAS PMID:10487978
- PYGM (glycogen phosphorylase, muscle associated): TAS PMID:11340058; TAS PMID:1544539; ISO PMID:11692172; 1 more
